Organism: Homo sapiens
Source: Harmonizome dataset PFOCR Pathway Figure Associations 2024
Set type: pathway
Association: protein-pathway associations extracted from figures in published literature
Measurement: association by literature curation

Genes (11):
- IGFBP1 (insulin like growth factor binding protein 1)
- IGFBP2 (insulin like growth factor binding protein 2)
- IGF2 (insulin like growth factor 2)
- BCL2 (BCL2 apoptosis regulator)
- IGFBP5 (insulin like growth factor binding protein 5)
- MTOR (mechanistic target of rapamycin kinase)
- BAD (BCL2 associated agonist of cell death)
- IGF1 (insulin like growth factor 1)
- IGFBP6 (insulin like growth factor binding protein 6)
- IGF1R (insulin like growth factor 1 receptor)
- IGFBP3 (insulin like growth factor binding protein 3)

Gene list: PMC10967781__F2
Insulin-like Growth Factor-1 Receptor in Tobacco Smoking-Associated Lung Cancer Development (Pathway Figure Optical Character Recognition, )
Study: PMC10967781
Link: https://pfocr.wikipathways.org/figures/PMC10967781__F2.html
